# g/g

Organism: Homo sapiens
Source: Enrichr library Jensen TISSUES
Set type: genes or proteins expressed in a tissue or cell type
Resource: http://tissues.jensenlab.org/

Genes (38):
ABCC11, ADH1B, ADIPOQ, ALDH2, BLMH, CAPN10, COMT, CTLA4, CYP3A5, ERCC1, ERCC2, GSTM1, GSTP1, GSTT1, HSPA1L, HSPA2, HTR2A, IFNL3, IL10, IL6, LINC01193, MDM2, MIR1269B, MTHFR, NDUFB1,
NDUFB6, OAS3, OR2B11, PNPLA3, RETN, SLC6A2, TNF, TP53, UGT1A1, UGT1A6, VKORC1, XRCC1, XRCC3
